# TBX4 (T-box transcription factor 4)

Organism: Homo sapiens
Source: ChEA3 tissue library, upper GI
Content: genes co-expressed with the factor in samples of this tissue

Co-expressed genes (300):
MEMO1P3 SUMO1P1 MRGPRX1 SGO1P2 RP11-71H17.1 MRGPRX2 RP11-240B13.2 RP11-255M6.1 PAQR9 PDCL3P6 LGI3 KRT18P36 RPL5P27 NYAP1 RP11-435F17.1 RP11-94D20.1 AC013470.6 CBLN3 MYH1 DTX1 RP1-159A19.3 ZFP91-CNTF ELAVL2 PRKXP1 HORMAD1
SIRPB2 NALF2 RP11-85G20.1 SCRT1 SLC6A17 CYP3A51P SAMD5 RPS4XP14 RP11-42D20.1 LHX2 FLJ42102 RPS4XP18 USH1C CLEC2L TRIM60P19 ZNF660 RP11-1109M24.14 EEF1DP1 FASLG AC079753.4 PAX4 MARCHF11 PARL RPS4XP6 BX842568.4
ANKEF1 FAM8A1 EIF4BP6 TMEM198 RP11-124G5.1 CFAP157 NANOS3 ACTBP11 ZNF48 CACNA1B RP5-1198O20.5 SHLD2P1 PLAAT2 RPL31P2 RPL5P10 RPLP0P2 GLP1R RAE1 KRTAP4-1 PLEKHG7 SYT2 RP11-452N17.1 CENPS-CORT TAF9 RP11-333A23.1
AGGF1P8 IRAK1BP1 RASSF9 SYNPO2L VENTX TMEM156 TRPM8 PLCXD2 NUDT14 RNF182 ZIK1P1 SWSAP1 CTLA4 MC2R RP11-30L15.4 ZNF564 BNIP3 MTND1P9 ADGRE2 TNRC18P3 TMEM232 AC007325.2 RPS2P6 RP11-12M9.3 ARSJ
TH SOX17 CARD10 C16orf46 CELA2A TRAPPC2L KCNJ5 SBK1 CNPY3 RP11-1060J15.3 AIP R3HDM2P2 NOTCH2P1 FOXD3 GSTA9P F2RL2 MTCO2P2 CDK16 RFC3 DRC10 TENT4B SLFN12L PIH1D2 EEF1A1P19 LDLRAD1
RP11-84O12.2 ZRANB3 RP11-51L5.2 CIMAP3 PTTG2 TMPRSS12 OMA1 RP11-468E2.2 RP11-220D10.1 SPAG6 RPL5P14 SOX18 STXBP6 SLC4A1AP GAL3ST4 KBTBD11 GIMAP2 ADCY10P1 RGPD1 CASS4 PPP1R14C ZNF674 ZC3H8 TOMM40L THNSL1
FABP6 SCN2A TNFSF11 MAP4K1 RSU1P2 TMCO4 RPL35P9 TDRD12 NAT2 CETN3 RP11-128B16.5 RP11-452D2.2 PATE2 CTD-2006C1.13 KIFAP3 RSPH1 CCDC178 S1PR2 ICAM3 RPL23AP85 ZNF585B PTH2R AC092638.2 SECTM1 LYSET
OR5T3 CIMAP1B POLA2 PLCD3 AC074019.2 FDX1P1 OR2AL1P INGX SSX2B DNAH6 MRPS27 RP11-352E6.2 CACNG3 RP11-560B16.5 OR7A17 RCVRN RP11-820K3.3 SUB1 TOMM7 UBXN10 MCPH1 FAM78B PLCXD3 TMEM78 ATP5IF1
ZSCAN4 PSMC6 SUGT1P3 EME2 TMT1A ZMYND10 USP9YP21 NKX6-1 USH1G CTD-2574D22.6 SMOX LCA5 LRRC27 TERF1 MAP9 TRIM32 CES1 RPS3AP12 EPB41L4A RUMY3 FAM171B CH25H ADIPOQ ATMIN LY6G6D
CD84 RP11-809N8.5 ALG5 SNX18P8 FAM156A SPSB3 RP11-520B13.8 SINHCAF MTCO2P11 C1QTNF2 PMP2 CHURC1 DPEP1 FAM217B SLC44A3-AS1 MMP3 TREML2 KIF26B NIPSNAP3B TMEM158 FAM43A MTCO1P15 TCF7L2 CACNA1I PTPMT1
BAGE2 CLIP3 TEX9 RP11-153I24.5 AMACR KLHL14 LZTFL1 PIGX EEPD1 PPP1R7 RPL23AP66 LCN12 DRC11 SOX1 SH3GLB1 ANKMY2 RFESD ZNF182 TP53RK LSM6 SLC12A5 EPHA4 IL27 HPCA KRT26
CDH18 RHOJ RSPO1 RFX2 PABPC1L2A MB LYAR RP11-44M6.3 SLC24A3 ADM5 OFCC1 ENKD1 BIN1 CTNND2 TPBG LRRC63 CCDC13 CEP41 TLE2 STPG2 ADCYAP1R1 C17orf107 AK9 DNAH10 DTNB
